Organism: Arabidopsis thaliana
Source: Gene Ontology annotations
Aspect: biological process
Evidence codes: IBA biological aspect of ancestor; IDA direct assay; IEA electronic annotation; IGI genetic interaction; IMP mutant phenotype; IPI physical interaction; ISS sequence or structural similarity

Genes annotated directly (31):
- MBD02 (methyl-CPG-binding domain protein 02): involved in, ISS
- SWI3B (switch subunit 3): acts upstream of or within, ISS PMID:12140326
- SUVR5 (histone-lysine N-methyltransferase SUVR5): involved in, IMP PMID:17224141; IDA PMID:23071452; IBA
- AT4G26630: acts upstream of or within, IDA PMID:25387881 | involved in, IBA
- AT4G38495 (chromatin-remodeling complex subunit): acts upstream of or within, IMP PMID:31418686 | involved in, IEA; IBA
- SWI3A (SWITCH/sucrose nonfermenting 3A): acts upstream of or within, ISS PMID:12140326
- MBD3 (methyl-CPG-binding domain 3): involved in, ISS
- ASG3 (SNF2 domain-containing protein / helicase domain-containing protein): involved in, IEA; IBA
- SWI3C (SWITCH/sucrose nonfermenting 3C): acts upstream of or within, ISS PMID:12140326
- HAG1 (histone acetyltransferase of the GNAT family 1): involved in, IBA; IEA
- PKR2: involved in, IEA; IBA
- CHR1: involved in, IMP PMID:12194816
- CYP71 (cyclophilin71): involved in, IDA PMID:33098102
- ATX1: involved in, IMP PMID:18375656; IBA
- BSH (transcription regulatory protein SNF5, putative (BSH)): acts upstream of or within, ISS PMID:10325430 | involved in, IEA; IBA
- FHA2 (SMAD/FHA domain-containing protein): acts upstream of or within, IPI with HB-1, RLT2 PMID:32396248
- AT5G63550: involved in, ISS; IBA
- CRY2 (cryptochrome 2): acts upstream of or within, IMP PMID:17470059
- PKL: acts upstream of or within, ISS PMID:10570159 | involved in, IEA; IBA
- HIRA (histone chaperone HIRA-like protein): involved in, IEA; IBA
- SUVR4 (SET-domain containing protein lysine methyltransferase family protein): involved in, IDA PMID:17020925
- EMB1135 (RING/FYVE/PHD zinc finger superfamily protein): involved in, IMP PMID:27680998
- SNI1 (negative regulator of systemic acquired resistance (SNI1)): involved in, IDA PMID:16766691
- GTE6 (general transcription factor group E6): acts upstream of or within, IDA PMID:16166385 | involved in, IBA
- PKDM7D (Transcription factor jumonji (jmj) family protein / zinc finger (C5HC2 type) family protein): acts upstream of or within, IMP PMID:30712008 | involved in, IBA
- HDA18 (histone deacetylase of the RPD3/HDA1 superfamily 18): acts upstream of or within, ISS PMID:12466527
- AT3G48710: involved in, ISS; IBA
- HOS15 (WD-40 repeat family protein): acts upstream of or within, IMP PMID:18356294 | involved in, IEA
- AT1G54840 (HSP20-like chaperones superfamily protein): acts upstream of or within, IMP PMID:25002145
- ARP6 (actin-related protein 6): acts upstream of or within, IMP PMID:17220196; IMP PMID:20079334 | involved in, IBA
- TOP1ALPHA (DNA topoisomerase I alpha): acts upstream of or within, IGI with FAS1 PMID:20228247

Genes annotated directly: involved in, IEA (80):
SDG25 AUR1 SWN CHR17 HAC4 HAF01 SEF CLF AT2G47210 HAC2 LDL1 SDG20 SRT1 HAF2 UBC2 AT1G18335 UBC1 AUR3 hda17 HUB2 AT5G16800 ASHH1 LDL3 AT5G47150 AT1G77540
LFR ASHR2 ASHH4 FIB2 NSI AT3G24870 SRT2 CHR24 AT3G49400 SUVH6 AT1G56460 HAC1 AT1G11950 SDG37 MCC1 HAM2 HDA3 AUR2 CHR11 AT5G47160 AT2G19260 ATRX AT2G47350 SDG38 HD2B
AT3G55650 AT5G18190 SDG4 LDL2 NIP5;1 EDM2 AT5G58575 HAM1 CHR8 MEA ATXR6 ASHH3 Haspin MBD9 SUVH7 HAC12 AT3G06660 AT3G27100 FIB1 HUB1 ATXR5 HAC5 AT5G52490 AT3G13670 FLD
AT3G52100 AT3G55810 AT5G14530 hda10 AT5G08450

Genes annotated directly: involved in, IBA (53):
- AT3G63070 (Tudor/PWWP/MBT domain-containing protein)
- JMJ18 (Transcription factor jumonji (jmj) family protein / zinc finger (C5HC2 type) family protein)
- PRMT4A (protein arginine methyltransferase 4A)
- GTE7 (global transcription factor group E7)
- TAF14 (TBP-associated factor 14)
- GTE2 (global transcription factor group E2)
- PRMT7 (protein arginine methyltransferase 7)
- ADA2A (ADA2 2A)
- AT5G46910 (Transcription factor jumonji (jmj) family protein / zinc finger (C5HC2 type) family protein)
- MSI3 (Transducin family protein / WD-40 repeat family protein)
- PRMT6 (protein arginine methyltransferase 6)
- SWC2 (DNA binding protein SWC2)
- MEE27 (Transcription factor jumonji (jmj) family protein / zinc finger (C5HC2 type) family protein)
- GAS41 (YEATS family protein)
- SDG29 (SET domain group 29)
- ARP5 (actin-related protein 5)
- PRMT11 (arginine methyltransferase 11)
- PRMT4B (protein arginine methyltransferase 4B)
- GTE4 (global transcription factor group E4)
- PRMT3 (protein arginine methyltransferase 3)
- FVE (Transducin family protein / WD-40 repeat family protein)
- ELF6 (Zinc finger (C2H2 type) family protein / transcription factor jumonji (jmj) family protein)
- ATX2 (trithorax-like protein 2)
- AT5G08230 (tudor/PWWP/MBT domain protein)
- AT1G77800 (PHD finger family protein)
- JMJ14 (JUMONJI 14)
- CHR4
- AT5G40600 (bromodomain testis-specific protein)
- PIE1 (SNF2 domain-containing protein / helicase domain-containing protein)
- SDG14 (SET domain protein 14)
- AT5G55660
- AT3G49830 (P-loop containing nucleoside triphosphate hydrolases superfamily protein)
- AT1G63490 (transcription factor jumonji (jmjC) domain-containing protein)
- GTE3 (global transcription factor group E3)
- HUA2 (Tudor/PWWP/MBT domain-containing protein)
- ARP4 (actin-related protein 4)
- MSI2 (Transducin family protein / WD-40 repeat family protein)
- REF6 (relative of early flowering 6)
- AT1G17790 (DNA-binding bromodomain-containing protein)
- PRMT1A (protein arginine methyltransferase 1A)
- AT4G32620 (Enhancer of polycomb-like transcription factor protein)
- RIN1 (P-loop containing nucleoside triphosphate hydrolases superfamily protein)
- AT2G38950 (Transcription factor jumonji (jmj) family protein / zinc finger (C5HC2 type) family protein)
- IMB1 (Transcription factor GTE6)
- AT3G14740 (RING/FYVE/PHD zinc finger superfamily protein)
- AT2G48160 (Tudor/PWWP/MBT domain-containing protein)
- NFC5
- ADA2B (ADA2 2B)
- PRMT10 (protein arginine methyltransferase 10)
- INO80 (DNA helicase INO80-like protein)
- AT1G64253 (DEK carboxy-terminal domain protein)
- SDG16 (SET domain protein 16)
- MSI1 (Transducin/WD40 repeat-like superfamily protein)

Further genes annotated to more specific terms (264):
AGO4, AGO6, AN3, ARP7, AT1G02740, AT1G05910, AT1G05970, AT1G06760, AT1G07660, AT1G07820, AT1G09060, AT1G09320, AT1G11100, AT1G17520, AT1G18950, AT1G20670, AT1G21610, AT1G28060, AT1G32730, AT1G49590, AT1G50410, AT1G54230, AT1G54240, AT1G54260, AT1G54440,
AT1G62310, AT1G62970, AT1G63210, AT1G71730, AT1G72740, AT2G16490, AT2G17930, AT2G22720, AT2G25120, AT2G28240, AT2G30620, AT2G42940, AT3G02890, AT3G03460, AT3G05430, AT3G06520, AT3G09670, AT3G11100, AT3G15120, AT3G17712, AT3G17740, AT3G20010, AT3G20280, AT3G29375, AT3G31900,
AT3G32280, AT3G32330, AT3G42660, AT3G43990, AT3G45880, AT3G45930, AT3G46320, AT3G48480, AT3G52250, AT3G53730, AT3G54760, AT3G63270, AT4G00990, AT4G01180, AT4G01780, AT4G04260, AT4G08990, AT4G11560, AT4G16810, AT4G17810, AT4G23120, AT4G24970, AT4G36080, AT4G37210, AT4G37860,
AT5G06550, AT5G07940, AT5G07980, AT5G08565, AT5G08780, AT5G09540, AT5G10010, AT5G11470, AT5G16680, AT5G17510, AT5G27650, AT5G35910, AT5G40340, AT5G40530, AT5G50780, AT5G55210, AT5G59390, AT5G59690, AT5G59970, AT5G63080, ATCHR12, ATMS1, ATXR2, B160, BRM,
CHB3, CHC1, CHR23, chr31, CHR34, CHR38, CHR40, CHR42, CHR5, CMT1, CMT2, CMT3, CPL2, DCL2, DCL3, DCL4, DME, DML1, DML2, DML3, DMS11, DMS3, DMT2, DNMT2, DRD1,
DRM1, DRM2, DRM3, EBS, EDA16, EFS, EIN2, EIN3, EIP9, ELP1, emb1220, EMB2770, EMF1, EMF2, ETL1, FAS1, FAS2, FCA, FDM1, FDM2, FDM3, FDM4, FDM5, FHL, FHY1,
FIE, FIS2, FKBP53, FPA, GAMMA-H2AX, GEM, GIF2, GIF3, GTB1, H2AXA, HAG2, HAT3.1, HD1, HDA05, HDA08, HDA14, HDA15, HDA2, HDA6, HDA7, HDA9, HIS1-3, HIS4, HMGA, HOG1,
HON4, HON5, HTA10, HTA11, HTA12, HTA13, HTA2, HTA4, HTA6, HTA7, HTA8, HTA9, IBM1, IDN2, JMJD5, KTF1, LEC1, LIF2, MBD1, MBD12, MBD4, MBD5, MBD6, MBD7, MEE57,
MET1, MOM, MOS1, NAC050, NAC052, NAP1;1, NAP1;2, NAP1;3, NAP1;4, NERD, NRP1, NRP2, NRPB9B, NRPD2A, ORTHL, OTLD1, PRHA, RAT5, RDM1, RDM4, RFC1, RING1A, RING1B, ROS4, SDG2,
SDG21, SHH1, SHH2, SHL1, SMAP1, SPT16, SPT42, SUVH1, SUVH2, SUVH3, SUVH4, SUVH5, SUVH9, SUVR1, SUVR2, SYD, TASIR-ARF, TFL2, TRB1, TRB2, TRB3, TSK, UBP5, ULT1, VEL1,
VEL2, VEL3, VIM1, VIM2, VIM3, VIM4, VIM5, VIN3, VRN2, VRN5, WDR5a, WDR5b, XRN4, ZFP8

GO term: chromatin remodeling
A dynamic process of chromatin reorganization resulting in changes to chromatin structure. These changes allow DNA metabolic processes such as transcriptional regulation, DNA recombination, DNA repair, and DNA replication.
Identifier: GO:0006338
Synonyms: chromatin modeling; chromatin modelling; chromatin remodelling
Parent terms: is a chromatin organization
Child terms with annotated genes: nucleosome organization (42); epigenetic regulation of gene expression (263); transcription elongation-coupled chromatin remodeling (6); DNA repair-dependent chromatin remodeling (2)
